# Aseptic necrosis (HP:0010885)

Organism: Homo sapiens
Source: Enrichr library Human Phenotype Ontology
Set type: genes associated with a phenotype
Resource: http://www.human-phenotype-ontology.org/

Genes (37):
- HLA-B (major histocompatibility complex, class I, B)
- HPGD (15-hydroxyprostaglandin dehydrogenase)
- COMP (cartilage oligomeric matrix protein)
- IL12RB2 (interleukin 12 receptor subunit beta 2)
- GBA1 (glucosylceramidase beta 1)
- CLCN7 (Cl-/H+ antiporter 7)
- NOD2 (nucleotide binding oligomerization domain containing 2)
- MEFV (MEFV innate immunity regulator, pyrin)
- IL10 (interleukin 10)
- USB1 (U6 snRNA biogenesis phosphodiesterase 1)
- RTEL1 (regulator of telomere elongation helicase 1)
- WRAP53 (WD repeat containing antisense to TP53)
- DKC1 (dyskerin pseudouridine synthase 1)
- CREBBP (CREB binding lysine acetyltransferase)
- EXT2 (exostosin glycosyltransferase 2)
- TERT (telomerase reverse transcriptase)
- NHP2 (NHP2 ribonucleoprotein)
- NOP10 (NOP10 ribonucleoprotein)
- TLR4 (toll like receptor 4)
- SH3PXD2B (SH3 and PX domains 2B)
- STAT4 (signal transducer and activator of transcription 4)
- SLCO2A1 (solute carrier organic anion transporter family member 2A1)
- SCARB2 (scavenger receptor class B member 2)
- ELP1 (elongator acetyltransferase complex subunit 1)
- HBB (hemoglobin subunit beta)
- CA2 (carbonic anhydrase 2)
- TERC (telomerase RNA component)
- PHF6 (PHD finger protein 6)
- IL23R (interleukin 23 receptor)
- TRPS1 (transcriptional repressor GATA binding 1)
- PTPN11 (protein tyrosine phosphatase non-receptor type 11)
- CTC1 (CST telomere replication complex component 1)
- TINF2 (TERF1 interacting nuclear factor 2)
- SMAD3 (SMAD family member 3)
- EXT1 (exostosin glycosyltransferase 1)
- COL2A1 (collagen type II alpha 1 chain)
- C4A (complement C4A (Chido/Rodgers blood group))
